Therapeutic Target Database, successful target

Drugs by highest clinical status
Approved: Ioflupane i-123 (modulator); Methylphenidate (blocker); DEXMETHYLPHENIDATE HYDROCHLORIDE (inhibitor); Modafinil (modulator); Altropane (inhibitor); Phenmetrazine (inhibitor); Cocaine (inhibitor); Dasotraline (inhibitor)
Phase 3: NAV5001 (modulator); Bupropion+naltrexone (inhibitor); Amitifadine (inhibitor)
Phase 2: Spiroglumide (inhibitor); NS 2359 (inhibitor); MIN-117 (inhibitor)
Phase 1: RTI-336 (modulator); GSK-1360707 (inhibitor)
Withdrawn from market: Amineptine (inhibitor)
Discontinued in Phase 2: Radafaxine (inhibitor); Manifaxine (modulator); DOV-216303 (inhibitor); SPD-473 (inhibitor); NS-2389 (modulator)
Discontinued in Phase 1: Vanoxerine (blocker); KP106 (agonist); RG-7166 (inhibitor); NSD-644 (activator)
Terminated: Fluoratec (modulator); Seridopidine (modulator)
Investigative: 1-(1-Benzo[b]thiophen-2-yl-cyclohexyl)-azepane (inhibitor); Bip-tyr-thr-pro-lys-thr (inhibitor); O-2442 (inhibitor); Bip-tyr(3bzl)-thr-pro-lys-thr (inhibitor); (+/-)-threo-N-(3-Chlorobenzyl)methylphenidate (inhibitor); (+/-)-threo-N-(2-Phenylethyl)methylphenidate (inhibitor); 1-Benzo[b]thiophen-2-yl-cyclohexylamine (inhibitor); 1-Benzo[b]thiophen-2-yl-cyclopentylamine (inhibitor); 2-(N-Isopropylamino)-3'-chloropropiophenone (inhibitor); 2-(tert-Butylamino)-3',5'-difluoropropiophenone (inhibitor); HOMOAROMOLINE (inhibitor); DIMETHYLGRISABINE (inhibitor); (+/-)-threo-3',4'-Dichlororitalinol methyl ether (inhibitor); (RS/SR)-2-[1-(4-chlorophenyl)hexyl]piperidine (inhibitor); (+/-)-threo-Methylphenidate amide (inhibitor); COCLAURINE (inhibitor); 2-(N-tert-Butylamino)-4'-chloropropiophenone (inhibitor); (+/-)-threo-N-Methyl-30-methylmethylphenidate (inhibitor); (+/-)-threo-3-Fluororitalinol (inhibitor); (+/-)-threo-Benzylphenidate (inhibitor); Threo-N-ethylritalinol hydrochloride (inhibitor); Bip-tyr-thr-ala-pro-phe (inhibitor); 1-(1-(benzo[b]thiophen-2-yl)cyclohexyl)piperidine (inhibitor); (+/-)-threo-N-(6-Phenylhexyl)methylphenidate (inhibitor); (RS/SR)-2-[1-(4-chlorophenyl)pentyl]piperidine (inhibitor); (+/-)-threo-N-(4-Methylpyridine)methylphenidate (inhibitor); 1-phenyl-1-(piperidin-2-yl)propan-2-one (inhibitor); Indatraline (inhibitor); (RS/SR)-2-[1-(3,4-dichlorophenyl)butyl]piperidine (inhibitor); (+/-)-threo-3',5'-Dimethylmethylphenidate (inhibitor); [N-[2-[(3'-N'-PROPYL-3''ALPHA-(BIS(4-FLUORORPHENYL)METHOXY)TROPANE-2''BETA-CARBOXYLIC ACID METHYL ESTER)(2-MERCAPTOETHYL)AMINO]ACETYL]-2-AMINOETHANETHIOLATO]RHENIUM(V) OXIDE (DIASTEREOMERIC MIX) (inhibitor); (+/-)-threo-N-(3-Phenylpropyl)ritalinol (inhibitor); (+/-)-threo-N-(4-Phenylbutyl)methylphenidate (inhibitor); (+/-)-threo-3',4'-Dichloromethylphenidate amide (inhibitor); (+/-)-threo-N-(3-Methylfuran)methylphenidate (inhibitor); NORBOLDINE (inhibitor); (+/-)-threo-N-(4-Methoxybenzyl)methylphenidate (inhibitor); (+/-)-threo-N-(2-Phenylethyl)ritalinol (inhibitor); (+/-)-threo-3',5'-Dichloromethylphenidate (inhibitor); (+/-)-threo-N-Benzylmethylphenidate amide (inhibitor); ISOTETRANDRINE (inhibitor); (+/-)-threo-4'-Ethylmethylphenidate (inhibitor); N-Benzylmethylphenidate (inhibitor); (+/-)-threo-N-(2-Methylpyridine)methylphenidate (inhibitor); N,Ndimethyl milnacipran (inhibitor); 4-(2-pyrrolidin-1-yl-pentanoyl)benzonitrile (inhibitor); 2-phenylpiperidine hydrochloride (inhibitor); ISOPILINE (inhibitor); 1-(1-Benzo[b]thiophen-2-yl-cycloheptyl)-azepane (inhibitor); Bip-tyr-thr-pro-thr(obzl)-gly (inhibitor); (1-Phenyl-ethyl)-(2-phenyl-quinazolin-4-yl)-amine (inhibitor); (+/-)-threo-N-(4-Phenylbutyl)ritalinol (inhibitor); ANTIOQUINE (inhibitor); (+/-)-threo-N-Allylmethylphenidate (inhibitor); (RS/SR)-2-[1-(4-chlorophenyl)butyl]piperidine (inhibitor); 2-(tert-Butylamino)-3'-fluoropropiophenone (inhibitor); PSEUDOCOCAINE (inhibitor); (+/-)-threo-N-(2-Methylfuran)methylphenidate (inhibitor); (+/-)-threo-N-(2-Methylthiopene)methylphenidate (inhibitor); (+/-)-threo-N-Propargylmethylphenidate (inhibitor)
Investigative: Threo-ritalinol hydrochloride (inhibitor); (+/-)-threo-N-(3-Methylpyridine)methylphenidate (inhibitor); OBABERINE (inhibitor); (+/-)-threo-N-Benzyl-3'-chloromethylphenidate (inhibitor); (+/-)-threo-N-(4-Nitrobenzyl)methylphenidate (inhibitor); Threo-ritalinol methyl ether hydrochloride (inhibitor); Methyl 2-(naphthalen-2-yl)benzoate (inhibitor); 1-(4-aminophenyl)-2-pyrrolidin-1-yl-pentan-1-one (inhibitor); (RS/SR)-2-[1-(4-chlorophenyl)propyl]piperidine (inhibitor); (+/-)-threo-N-(2-Chlorobenzyl)methylphenidate (inhibitor); (+/-)-threo-N-(5-Phenylpentyl)methylphenidate (inhibitor); 1-Benzo[b]thiophen-2-yl-cycloheptylamine (inhibitor); (+/-)-threo-N-(4-Chlorobenzyl)methylphenidate (inhibitor); Bip-tyr-ala-pro-lys-thr(obzl)-gly (inhibitor); O-methyldauricine (inhibitor); (+/-)-threo-N-(3-Methylthiopene)methylphenidate (inhibitor); SECOCULARIDINE (inhibitor); (RS/SR)-2-[1-(4-chlorophenyl)ethyl]piperidine (inhibitor); (+/-)-threo-N-Benzyl-3',4'-dichlororitalinol (inhibitor); 1-(1-Benzo[b]thiophen-2-yl-cyclopentyl)-azepane (inhibitor); Bip-tyr-thr-pro-lys-thr(obzl)-gly (inhibitor); (+/-)-threo-N-(3-Phenylpropyl)methylphenidate (inhibitor); Bip-tyr-thr-pro-ala-thr(obzl)-gly (inhibitor); (2S,3S)-iodoreboxetine (inhibitor); 2-(N-tert-Butylamino)propiophenone (inhibitor); 1-benzylpiperidine hydrochloride (inhibitor); (2R,3R)-iodoreboxetine (inhibitor); 2-(N-tert-Butylamino)-3'-chloroheptanophenone (inhibitor); 2-(N-Pyrrolidinyl)-3'-methoxypropiophenone (inhibitor); 1-(naphthalen-2-yl)-3-aza-bicyclo[3.1.0]hexane (inhibitor); WIN-35065 (inhibitor); 1-(benzofuran-2-yl)-3-aza-bicyclo[3.1.0]hexane (inhibitor); AMINOBENZTROPINE (inhibitor); Erythro-3,4-dichloromethylphenidate hydrochloride (inhibitor); 3-(4-Trifluoromethylphenyl)-2-nortropene (inhibitor); (cis)-1,6-diphenyl-3-aza-bicyclo[3.1.0]hexane (inhibitor); 1-(2,3-Dihydro-1H-indol-5-ylmethyl)-propylamine (inhibitor); 2-(N-Pyrrolidinyl)-3'-fluoropropiophenone (inhibitor); 2-(N-tert-Butylamino)-3'-chlorooctanophenone (inhibitor); [3H]GBR12935 (inhibitor); 3-Phenyl-2-nortropene (inhibitor); 2-(tert-butylamino)-1-p-tolylpropan-1-one (inhibitor); NORSTEPHALAGINE (inhibitor); (2R,3S)-2-[(3-Iodophenoxy)phenylmethyl]morpholine (inhibitor); 10R-hydroxylobelane (inhibitor); 2-(N-Cyclopentylamino)-3'-fluoropropiophenone (inhibitor); 1-phenyl-3-aza-bicyclo[3.1.0]hexane (inhibitor); 3-(3,4-dichlorophenyl)-2-nortropene (inhibitor); 2pyrrolidin-1-yl-1-phenylpentan-1-one (inhibitor); Cis-3-phenoxy-2,3-dihydro-1H-inden-1-amine (inhibitor); 8R-hydroxylobel-9-ene (inhibitor); 1-(3-bromophenyl)-2-(tert-butylamino)propan-1-one (inhibitor); GB-12819 (inhibitor); (2R,3S)-2-[(4-Iodophenoxy)phenylmethyl]morpholine (inhibitor); (2R,3S)-2-[(2-Iodophenoxy)phenylmethyl]morpholine (inhibitor); 8S-hydroxylobelane (inhibitor); 2-(N-Cyclopentylamino)-3'-bromopropiophenone (inhibitor); 2-(2,3-Dihydro-1H-indol-5-yl)-1-methyl-ethylamine (inhibitor); 2-(N-Pyrrolidinyl)-3'-methylpropiophenone (inhibitor); ANONAINE (inhibitor)
Investigative: 10R-hydroxylobel-7-ene (inhibitor); 1-Biphenyl-4-yl-3-aza-bicyclo[3.1.0]hexane (inhibitor); 1-(4-fluorophenyl)-2-pyrrolidin-1-yl-pentan-1-one (inhibitor); ANOLOBINE (inhibitor); 2-((2-iodophenoxy)(phenyl)methyl)morpholine (inhibitor); 10S-hydroxylobelane (inhibitor); PMID25037917C58 (inhibitor); 6-(3-aza-bicyclo[3.1.0]hexan-1-yl)quinoline (inhibitor); COCAINE.HCL (inhibitor); 2-(N-Cyclopentylamino)-3'-chloropropiophenone (inhibitor); 2-(N-Cyclopentylamino)-3'-methylpropiophenone (inhibitor); Threo-3,4-dichlororitalinol hydrochloride (inhibitor); 1-(3-chlorophenyl)-2-(dimethylamino)propan-1-one (inhibitor); 2-((3-iodophenyl)(o-tolyloxy)methyl)morpholine (inhibitor); 2-(N,N-Diethylamino)-3'-chloropropiophenone (inhibitor); 4-[(diphenylmethyl)amino]-2-phenylquinazoline (inhibitor); 3-alpha-Phenylmethoxy-3-beta-phenyl-nortropane (inhibitor); 10S-hydroxylobel-7-ene (inhibitor); Threo-1-aza-5-phenyl[4.4.0]decane hydrochloride (inhibitor); 1-(thiophen-2-yl)-3-aza-bicyclo[3.1.0]hexane (inhibitor); 2-(N-Pyrrolidinyl)-3'-bromopropiophenone (inhibitor); 3-(4-Fluorophenyl)-2-nortropene (inhibitor); 2-(N-tert-Butylamino)-3'-chlorohexanophenone (inhibitor); 2-(N-Pyrrolidinyl)-3'-nitropropiophenone (inhibitor); 2-(N-tert-Butylamino)-3'-chloropentanophenone (inhibitor); 3-(4-Chlorophenyl)-2-nortropene (inhibitor); 2-(tert-butylamino)-1-m-tolylpropan-1-one (inhibitor); 8R-hydroxylobelane (inhibitor); 8S-hydroxylobel-9-ene (inhibitor); 2-(N-tert-Butylamino)-3',4'-dichloropropiophenone (inhibitor); D-257C (inhibitor); 6-(piperidin-4-ylmethoxy)-2-naphthonitrile (inhibitor); (R)-Norfluoxetine (inhibitor); PYROVALERONE (inhibitor); METHYLENEDIOXYAMPHETAMINE (inhibitor); 3-p-Tolyl-8-aza-bicyclo[3.2.1]octane (inhibitor); NISOXETINE (inhibitor); 2-Aminomethyl-5-(p-t-butylphenyl)tetrahydrofuran (inhibitor); 1-(3-chlorophenyl)-2-(piperidin-1-yl)propan-1-one (inhibitor); 1S,2R-milnacipran (inhibitor); 2-Aminomethyl-5-(p-bromophenyl)tetrahydrofuran (inhibitor); 1-(2-methylphenyl)-2-pyrrolidin-1-yl-pentan-1-one (inhibitor); D-254C (inhibitor); 2-(tert-Butylamino)-3',4'-dichlorobutyrophenone (inhibitor); 1-(2-(2-methoxyphenyl)-1-phenylethyl)piperazine (inhibitor); (R)-DULOXETINE (inhibitor); Para-chloroamphetamine (inhibitor); PF-18298 (inhibitor); [3-(3,4-Dichloro-phenyl)-indan-1-yl]-methyl-amine (inhibitor); 1-(4-nitrophenyl)-2-pyrrolidin-1-yl-pentan-1-one (inhibitor); 4-(2-(4-fluorophenoxy)-4-methylphenyl)piperidine (inhibitor); Biphenyl-2-ylmethyl-(S)-pyrrolidin-3-yl-amine (inhibitor); 4-(1H-indol-3-yl)-N,N-dimethylcyclohex-3-enamine (inhibitor); 8-Methyl-3-p-tolyl-8-aza-bicyclo[3.2.1]octane (inhibitor); 2-(N-Cyclopropylamino)-3-chloropropiophenone (inhibitor); 1-(3-methylphenyl)-2-pyrrolidin-1-yl-pentan-1-one (inhibitor); (S)-Norfluoxetine (inhibitor); D-257A (inhibitor); 2-(Aminomethyl)-5-(2'-naphthyl)tetrahydrofuran (inhibitor); 1-(3,4-Dichloro-phenyl)-3-methylamino-indan-5-ol (inhibitor)
Investigative: 2-(tert-Butylamino)-3',4'-dichloropentanophenone (inhibitor); WIN-35066-2 (inhibitor); (R)-2-(2-phenyl-2-(piperazin-1-yl)ethyl)phenol (inhibitor); 4-(2-((3-fluorophenoxy)methyl)phenyl)piperidine (inhibitor); 1-(4-bromophenyl)-2-(tert-butylamino)propan-1-one (inhibitor); 1-(4-bromophenyl)-2-pyrrolidin-1-yl-pentan-1-one (inhibitor); 2-Aminomethyl-5-(p-methoxyphenyl)tetrahydrofuran (inhibitor); 1-(3,4-Dichloro-phenyl)-3-diethylamino-indan-5-ol (inhibitor); 2-(2'-Aminoethyl)-5-benzyltetrahydrofuran (inhibitor); Benzyl-(2-phenyl-quinazolin-4-yl)-amine (inhibitor); 2-(Aminomethyl)-5-phenethyltetrahydrofuran (inhibitor); 1-(1,4-diphenylbutan-2-yl)piperazine (inhibitor); D-211B (inhibitor); 2-Aminomethyl-5-(phenyl)tetrahydrofuran (inhibitor); [3H]WIN35428 (inhibitor); 1-(4-iodophenyl)-2-pyrrolidin-1-yl-pentan-1-one (inhibitor); 1-(3-iodophenyl)-2-pyrrolidin-1-yl-pentan-1-one (inhibitor); 4-(2-(3-fluorophenoxy)-4-methylphenyl)piperidine (inhibitor); 2-(tert-butylamino)-1-(3-chlorophenyl)butan-1-one (inhibitor); 2-Aminomethyl-5-(p-chlorophenyl)tetrahydrofuran (inhibitor); D-211A (inhibitor); (+/-)-3-((naphthalen-2-yloxy)methyl)pyrrolidine (inhibitor); 3-(2-phenyl-2-(piperazin-1-yl)ethyl)phenol (inhibitor); 4-(2-(phenoxymethyl)phenyl)piperidine (inhibitor); D-166A (inhibitor); Trans-3-(o-tolyloxy)-2,3-dihydro-1H-inden-1-amine (inhibitor); R-NORDULOXETINE (inhibitor); 1-naphthalen-2-yl-2-pyrrolidin-1-yl-pentan-1-one (inhibitor); 2-(Aminomethyl)-5-(1'-naphthyl)tetrahydrofuran (inhibitor); RTI-219 (inhibitor); 1-(2-(2-chlorophenyl)-1-phenylethyl)piperazine (inhibitor); 2-(N-Cyclopentylamino)-3'-methoxypropiophenone (inhibitor); 4-(2-(3-chlorophenoxy)phenyl)piperidine (inhibitor); 1-(2-phenoxyphenyl)piperazine (inhibitor); 4-(2-phenoxyphenyl)piperidine (inhibitor); 1-(1-phenyl-2-(2-propoxyphenyl)ethyl)piperazine (inhibitor); (R)-N-isobutyl-N-(pyrrolidin-3-yl)-2-naphthamide (inhibitor); 4-(2-fluoro-6-(4-fluorophenoxy)phenyl)piperidine (inhibitor); 4-(2-(benzyloxy)phenyl)piperidine (inhibitor); 4-(2-fluoro-6-(3-fluorophenoxy)phenyl)piperidine (inhibitor); 4-(2-(2-fluorobenzyloxy)phenyl)piperidine (inhibitor); 4-(2-(4-fluorophenoxy)phenyl)piperidine (inhibitor); 4-(2-(2-fluoro-5-methylphenoxy)phenyl)piperidine (inhibitor); 4-(2-(benzyloxy)-3-fluorophenyl)piperidine (inhibitor); 1-(1-(4-FLUOROPHENYL)-2-(2-(TRIFLUOROMETHOXY)PHENYL)ETHYL)PIPERAZINE (ENANTIOMERIC MIX) (inhibitor); 4-(2-(benzyloxy)-6-fluorophenyl)piperidine (inhibitor); 2-Amino-1-(4-methylthiophenyl)propane (inhibitor); 1-(2-(2-(DIFLUOROMETHOXY)PHENYL)-1-PHENYLETHYL)PIPERAZINE (ENANTIOMERIC MIX) (inhibitor); 4-(3-fluoro-2-phenoxyphenyl)piperidine (inhibitor); 2-phenoxy-3-(piperidin-4-yl)pyridine (inhibitor); (S)-3-(naphthalen-2-ylmethoxy)pyrrolidine (inhibitor); 4-(2-fluoro-6-phenoxyphenyl)piperidine (inhibitor); 3alpha-(bis-chloro-phenylmethoxy)tropane (inhibitor); 2-(2-chlorophenoxy)-3-(piperidin-4-yl)pyridine (inhibitor); 4-(2-(3-fluorophenoxy)phenyl)piperidine (inhibitor); 2-(2-methoxyphenoxy)-3-(piperidin-4-yl)pyridine (inhibitor); 1-(2-(4-fluorophenoxy)phenyl)piperazine (inhibitor); 4-(2-(4-fluorobenzyloxy)phenyl)piperidine (inhibitor); 1-(2-(phenoxymethyl)phenyl)piperazine (inhibitor); PF-526014 (inhibitor)
Investigative: 4-(2-fluoro-6-(2-fluorophenoxy)phenyl)piperidine (inhibitor); (R)-3-(naphthalen-2-ylmethoxy)pyrrolidine (inhibitor); Difluorobenztropine (inhibitor); (2S,3S)-2-Phenyl-3,5,5-trimethylmorpholin-2-ol (inhibitor); (2S,3S)-2-(m-Tolyl)-3,5,5-trimethylmorpholin-2-ol (inhibitor); 7-(piperidin-4-ylmethoxy)-2-naphthonitrile (inhibitor); PF-3409409 (inhibitor); METHYLENEDIOXYMETHAMPHETAMINE (inhibitor); MMDA (modulator); Beta-methoxyamphetamine (antagonist); R-226161 (inhibitor); 4-(4-butylpiperidin-1-yl)-1-o-tolylbutan-1-one (inhibitor)

Function: Amine transporter. Terminates the action of dopamine by its high affinity sodium-dependent reuptake into presynaptic terminals.
Class: Neurotransmitter:sodium symporter
Synonyms: Solute carrier family 6 member 3; Sodium-dependent dopamine transporter; DAT1; DAT; DA transporter
Gene: SLC6A3
Target: Dopamine transporter (DAT)
